Organism: Homo sapiens
Source: Enrichr library GWAS Catalog 2025
Set type: genes mapped to variants associated with a trait
Resource: https://www.ebi.ac.uk/gwas

Genes (50):
VIPR2, ITPRIPL2, PIK3R1, BMP3, MAML2, CALN1, SHH, PHF19, KHDRBS2, TSPAN10, DTNBP1, KCNE3, ADAMTS8, HERC2, DOCK9, AMN1, KCNK3, BMPER, ANGPT1, AOAH, TSHZ3, BDKRB2, ZEB2, CTNND2, SMOC2,
ZBTB16, FMNL2, DPPA4, KCNU1, VAX2, MADD, NMUR1, TNR, B3GALT5, SUCLG2, XYLT1, PPARGC1A, NECAB2, FOXF1, PARD3, DPPA2, TMEM135, ZC3H11B, DNAH5, FLI1, VAV2, MED13L, SMAD3, PDGFRA, DMAC1

Gene set: CORNEAL ASTIGMATISM
